GO term: fatty acid alpha-oxidation
Species: Caenorhabditis elegans
Database: Gene Ontology annotations
Description: A metabolic pathway by which 3-methyl branched fatty acids are degraded. These compounds are not degraded by the normal peroxisomal beta-oxidation pathway, because the 3-methyl blocks the dehydrogenation of the hydroxyl group by hydroxyacyl-CoA dehydrogenase. The 3-methyl branched fatty acid is converted in several steps to pristenic acid, which can then feed into the beta-oxidative pathway.
Identifier: GO:0001561
Parent terms: is a fatty acid catabolic process; is a fatty acid oxidation
Aspect: biological process
Evidence codes: IBA biological aspect of ancestor; IEA electronic annotation; ISS sequence or structural similarity

Genes annotated directly (5):
- ZK550.6 (putative phytanoyl-CoA dioxygenase): involved in, IEA; IBA
- hacl-1 (2-hydroxyacyl-CoA lyase): involved in, IBA
- T26C12.1 (2-hydroxyacyl-CoA lyase 2): involved in, ISS
- F42G2.7 (Phytanoyl-CoA dioxygenase;phytanoyl-CoA dioxygenase): involved in, IEA
- phyh-1 (phytanoyl-CoA dioxygenase): involved in, IEA; IBA
